Organism: Homo sapiens
Source: Harmonizome dataset TISSUES Text-mining Tissue Protein Expression Evidence Scores
Set type: tissue
Association: protein-tissue associations from automated text-mining of biomedical literature
Measurement: association by text-mining

Genes (137):
LIMD1, PSMB6, TRIP6, AJUBA, ICAM4, ELOB, ADAM23, TYRP1, DLC1, WTIP, ICAM5, ADAM28, ESR1, ZYX, CRKL, LPP, CDH13, MMP9, PTTG1, CD82, TOP1, PHB1, CRK, FANCF, JAG2,
ERBB2, KCNN3, SLC39A10, ATP6V1C1, FN1, MMP2, ESR2, MITF, HPSE, DAG1, ITGB1, MAP2K5, RAC2, STOML2, PMEL, LDHA, PLK1, RFK, MLANA, EPOR, KAT7, FOXO1, COL18A1, CST6, TPCN1,
THBS1, TOMM40, ENPP2, PSPH, G3BP1, GLDC, VDAC2, F2R, STYK1, CDH1, DPYD, PSAT1, NME2, CCNB1, CA10, ATP5PO, PRSS8, IGLV2-14, COL4A1, S100A10, SPP1, KCNH2, SNAI2, PBK, DHODH,
ANXA2, FABP7, KCNJ5, PDIA3, BCKDHB, VDAC1, TIAM1, TOX, NME3, NME4, SNAI1, KCNJ3, DNMT1, TSC1, NR1H3, ARNT, KCNJ12, PIWIL1, TXNIP, PHGDH, SLC29A1, FRZB, CDH11, CXCL16, CST4,
SHMT1, ORAI1, ZEB2, DBI, KISS1R, EGFR, KISS1, BAX, NME1-NME2, ECE1, ATM, ITPR3, EPHA2, AURKB, ITGA4, TWIST1, SFRP1, STAT3, HSP90AA1, MMUT, ITPR1, AKT1, FLT4, CSK, PAX8,
CD44, BIRC5, SRC, ENO1, KAT5, MMP12, ZEB1, LALBA, MX1, CXCL12, PTPN1, BRCA1

Set: mda-mb-435 cell
Human breast cancer cell line that expresses high levels of seprase as do the carcinoma cells in tumors of human breast cancer patients. (BRENDA Tissue and Enzyme Source Ontology, BTO_0001567)
